# CC tRNA cytidylyltransferase activity

Organism: Candida albicans SC5314
Source: Gene Ontology annotations
Aspect: molecular function
Evidence codes: IBA biological aspect of ancestor

Catalysis of the reaction: a tRNA precursor + CTP = a tRNA with a 3' CC end + 2 diphosphate.

Genes annotated directly (1):
- CAALFM_C400880WA (tRNA adenylyltransferase): enables, IBA

Identifier: GO:0052927
Synonyms: CC-adding tRNA nucleotidyltransferase activity; CTP:tRNA cytidylyltransferase activity
Parent terms: is a cytidylyltransferase activity; is a catalytic activity, acting on a tRNA
